Organism: Gallus gallus
Source: Gene Ontology annotations
Aspect: biological process
Evidence codes: IEA electronic annotation

Genes annotated directly (1):
- RAPGEF2 (Rap guanine nucleotide exchange factor 2): involved in, IEA

GO term: positive regulation of dendritic cell apoptotic process
Any process that activates or increases the frequency, rate or extent of dendritic cell apoptotic process.
Identifier: GO:2000670
Parent terms: is a positive regulation of leukocyte apoptotic process; is a regulation of dendritic cell apoptotic process
Regulates: positively regulates dendritic cell apoptotic process
